# Leukemia_cell

Organism: Homo sapiens
Source: Enrichr library Jensen TISSUES
Set type: genes or proteins expressed in a tissue or cell type
Resource: http://tissues.jensenlab.org/

Genes (68):
- APEX2 (apurinic/apyrimidinic endodeoxyribonuclease 2)
- B2M (beta-2-microglobulin)
- BCL3 (BCL3 transcription coactivator)
- CBFA2T2 (CBFA2/RUNX1 partner transcriptional co-repressor 2)
- CERK (ceramide kinase)
- CNPPD1 (cyclin Pas1/PHO80 domain containing 1)
- CPSF6 (cleavage and polyadenylation specific factor 6)
- CXXC5 (CXXC finger protein 5)
- DLX4 (distal-less homeobox 4)
- EHD1 (EH domain containing 1)
- EIF2S3 (eukaryotic translation initiation factor 2 subunit gamma)
- ENTPD5 (ectonucleoside triphosphate diphosphohydrolase 5)
- FUBP1 (far upstream element binding protein 1)
- GLMN (glomulin)
- GMIP (GEM interacting protein)
- GTF3C5 (general transcription factor IIIC subunit 5)
- HDAC10 (histone deacetylase 10)
- HDAC4 (histone deacetylase 4)
- HDC (histidine decarboxylase)
- HHEX (hematopoietically expressed homeobox)
- HPGD (15-hydroxyprostaglandin dehydrogenase)
- IK (IK cytokine)
- IP6K2 (inositol hexakisphosphate kinase 2)
- ITCH (itchy E3 ubiquitin protein ligase)
- ITGAE (integrin subunit alpha E)
- ITGB7 (integrin subunit beta 7)
- LAT (linker for activation of T cells)
- LCK (LCK proto-oncogene, Src family tyrosine kinase)
- LCP2 (lymphocyte cytosolic protein 2)
- LMBR1 (limb development membrane protein 1)
- LY9 (lymphocyte antigen 9)
- MIA3 (MIA SH3 domain ER export factor 3)
- MPO (myeloperoxidase)
- MRPL4 (mitochondrial ribosomal protein L4)
- NCKIPSD (NCK interacting protein with SH3 domain)
- NCOA3 (nuclear receptor coactivator 3)
- NFKB2 (nuclear factor kappa B subunit 2)
- NOLC1 (nucleolar and coiled-body phosphoprotein 1)
- NRAS (NRAS proto-oncogene, GTPase)
- PGAM1 (phosphoglycerate mutase 1)
- PHYH (phytanoyl-CoA 2-hydroxylase)
- PSIP1 (PC4 and SRSF1 interacting protein 1)
- PTPN13 (protein tyrosine phosphatase non-receptor type 13)
- PTPN4 (protein tyrosine phosphatase non-receptor type 4)
- PTPRJ (protein tyrosine phosphatase receptor type J)
- PYCARD (PYD and CARD domain containing)
- RBM12 (RNA binding motif protein 12)
- RBM38 (RNA binding motif protein 38)
- RHBDL1 (rhomboid like 1)
- RNASE2 (ribonuclease A family member 2)
- ROCK1 (Rho associated coiled-coil containing protein kinase 1)
- RPL15 (ribosomal protein L15)
- SERPINB6 (serpin family B member 6)
- SLC25A6 (solute carrier family 25 member 6)
- SRPX2 (sushi repeat containing protein X-linked 2)
- SRSF10 (serine and arginine rich splicing factor 10)
- TAGLN2 (transgelin 2)
- TET1 (tet methylcytosine dioxygenase 1)
- TFE3 (transcription factor binding to IGHM enhancer 3)
- TFPT (TCF3 fusion partner)
- TGFBR3L (transforming growth factor beta receptor 3 like)
- TRAPPC3 (trafficking protein particle complex subunit 3)
- TRIM13 (tripartite motif containing 13)
- TRIP11 (thyroid hormone receptor interactor 11)
- TXNDC9 (thioredoxin domain containing 9)
- UBASH3A (ubiquitin associated and SH3 domain containing A)
- UTP18 (UTP18 small subunit processome component)
- VPS35 (VPS35 retromer complex component)
